Organism: Saccharomyces cerevisiae S288C
Source: Gene Ontology annotations
Aspect: molecular function
Further genes annotated only to more specific terms: 494
Evidence codes: IEA electronic annotation

Genes annotated directly (1):
- ATP1 (F1F0 ATP synthase subunit alpha): enables, IEA

GO term: adenyl ribonucleotide binding
Binding to an adenyl ribonucleotide, any compound consisting of adenosine esterified with (ortho)phosphate or an oligophosphate at any hydroxyl group on the ribose moiety.
Identifier: GO:0032559
Parent terms: is a adenyl nucleotide binding; is a purine ribonucleotide binding
Child terms with annotated genes: ATP binding (489); AMP binding (6); cAMP binding (1); ADP binding (3)
